Organism: Homo sapiens
Source: Gene Ontology annotations
Aspect: biological process
Further genes annotated only to more specific terms: 344
Evidence codes: IBA biological aspect of ancestor; IDA direct assay; IEA electronic annotation; IEP expression pattern; NAS non-traceable author statement; TAS traceable author statement

Genes annotated directly (14):
- BCL2 (BCL2 apoptosis regulator): involved in, NAS PMID:15799693
- CCL11 (C-C motif chemokine ligand 11): involved in, TAS PMID:10708591
- CDC25A (cell division cycle 25A): involved in, IDA PMID:21376736
- COL3A1 (collagen type III alpha 1 chain): involved in, IDA PMID:14736764
- FKBPL (FKBP prolyl isomerase like): involved in, NAS PMID:10521921
- HUS1 (HUS1 checkpoint clamp component): involved in, IEA
- OGG1 (8-oxoguanine DNA glycosylase): involved in, IDA PMID:17148573
- PLK3 (polo like kinase 3): involved in, IDA PMID:21376736
- PNKP (polynucleotide kinase 3'-phosphatase): involved in, TAS PMID:10446192; NAS PMID:10446193
- POLH (DNA polymerase eta): involved in, IBA
- PPM1D (protein phosphatase, Mg2+/Mn2+ dependent 1D): involved in, TAS PMID:9177166
- RNF168 (ring finger protein 168): involved in, IEA
- SMC1A (structural maintenance of chromosomes 1A): involved in, IEP PMID:11877377
- TXN (thioredoxin): involved in, IDA PMID:11118054; IDA PMID:9108029

GO term: response to radiation
Any process that results in a change in state or activity of a cell or an organism (in terms of movement, secretion, enzyme production, gene expression, etc.) as a result of an electromagnetic radiation stimulus. Electromagnetic radiation is a propagating wave in space with electric and magnetic components. These components oscillate at right angles to each other and to the direction of propagation.
Identifier: GO:0009314
Synonyms: response to electromagnetic radiation stimulus; response to radiation stimulus
Parent terms: is a response to abiotic stimulus
Child terms with annotated genes: response to light stimulus (258); response to ionizing radiation (114); cellular response to radiation (153)
